# acyltransferase activity, transferring groups other than amino-acyl groups

Organism: Macaca mulatta
Source: Gene Ontology annotations
Aspect: molecular function
Evidence codes: IBA biological aspect of ancestor; IEA electronic annotation

Catalysis of the transfer of an acyl group, other than amino-acyl, from one compound (donor) to another (acceptor).

Genes annotated directly (3):
- LOC701437 (glycine N-acyltransferase-like protein 1): enables, IEA; IBA
- PLAAT1 (phospholipase A and acyltransferase 1): enables, IEA; IBA
- PLAAT3 (phospholipase A and acyltransferase 3): enables, IEA; IBA

Genes annotated directly: enables, IEA (83):
A0A5F7ZAC5, A0A5F7ZKX9, AANAT, ACAA1, ACAA2, ACAT1, ACAT2, AWAT1, AWAT2, CERS1, CERS2, CPT1A, CPT1C, CUL5, DBT, DGAT1, DGAT2, ELOVL2, ELOVL6, ELP3, F6TB05, F7CFF5, G7N316, GLYAT, GNPAT,
GNPNAT1, GPAM, GPAT2, GPAT3, GPAT4, HADHB, KAT14, KAT2A, KAT2B, LCAT, LOC114675509, LOC718510, LPCAT1, LPCAT2, LPCAT3, LPCAT4, LRAT, MBOAT1, MBOAT2, MBOAT7, MOGAT1, MOGAT2, MOGAT3, NAA10, NAA11,
NAA20, NAA30, NAA40, NAA50, NAA60, NAA80, NAGS, NAT10, NAT14, NAT16, NAT8, NAT9, OACYL, OSGEP, OSGEPL1, OXSM, PIGW, PLA2G4A, PLA2G4E, PLD3, PLD4, PORCN, SAT1, SAT2, SATL1,
SCP2, SIRT1, SIRT3, SIRT4, SIRT5, SIRT7, SOAT1, SOAT2

Genes annotated directly: enables, IBA; IEA (7):
BAAT, DGAT2L6, GLYATL3, PLA2G15, PLAAT4, PLAAT5, PNPLA1

Further genes annotated to more specific terms (130):
ABHD4 ABHD5 ABHD8 ACSM1 ACSM3 ACSM4 ACSM5 AGPAT1 AGPAT2 AGPAT3 AGPAT4 AGPAT5 ALAS1 ALAS2 ATAT1 ATF2 BRD1 BRPF1 BRPF3 CASD1 CDY CERS3 CERS4 CERS5 CERS6
CHAT CLN5 CLOCK CPT1B CPT2 CRAT CREBBP CROT DLAT DLST ELOVL1 ELOVL3 ELOVL4 ELOVL5 ELOVL7 EP300 ESCO1 ESCO2 F6TCP3 F7CRT4 FASN GCAT GLUL GTF2B GTF3C4
HAT1 HHAT IFNB1 ING3 ING4 JADE1 KAT5 KAT6A KAT6B KAT7 KAT8 KMT2C LCLAT1 LIPT2 LOC106995435 LOC696244 LPGAT1 MCAT MCM3AP MEAF6 MED8 NAA15 NAT1 NAT2 NATD1
NCOA1 NCOA3 NMT1 NMT2 PAFAH1B2 PAFAH1B3 PDHX PHF10 PNPLA2 PNPLA3 PNPLA4 PNPLA5 POMK PRDX6 SH3GLB1 SIRT2 SIRT6 SMARCE1 SPHK1 SPTLC1 SPTLC2 SPTLC3 SPTSSA TAF1 TAF10
TAF1L TAFAZZIN TGM2 TLCD3B TMEM68 USP22 YKT6 ZCCHC4 ZDHHC1 ZDHHC12 ZDHHC13 ZDHHC14 ZDHHC15 ZDHHC16 ZDHHC17 ZDHHC18 ZDHHC19 ZDHHC2 ZDHHC20 ZDHHC21 ZDHHC22 ZDHHC23 ZDHHC24 ZDHHC3 ZDHHC4
ZDHHC5 ZDHHC6 ZDHHC7 ZDHHC8 ZDHHC9

Identifier: GO:0016747
Synonyms: transferase activity, transferring acyl groups other than amino-acyl groups
Parent terms: is a acyltransferase activity
Child terms with annotated genes: acetyl-CoA C-acyltransferase activity (9); fatty acid synthase activity (1); 3-oxoacyl-[acyl-carrier-protein] synthase activity (2); fatty-acyl-CoA synthase activity (5); glycerol-3-phosphate O-acyltransferase activity (5); phosphatidylcholine-sterol O-acyltransferase activity (1); sterol O-acyltransferase activity (2); fatty acid elongase activity (8); carnitine O-acyltransferase activity (6); acetyltransferase activity (89); palmitoyltransferase activity (36); acylglycerol O-acyltransferase activity (21); serine O-acyltransferase activity (1); malonyltransferase activity (2); succinyltransferase activity (3); myristoyltransferase activity (5); protein-cysteine S-acyltransferase activity (29); glucosaminyl-phosphatidylinositol O-acyltransferase activity (1); lipoyl(octanoyl) transferase activity (1); dihydrolipoamide branched chain acyltransferase activity (1); phospholipid:diacylglycerol acyltransferase activity (1); plasmalogen synthase activity (2); 1-alkenylglycerophosphoethanolamine O-acyltransferase activity (1); phosphatidylcholine-retinol O-acyltransferase activity (1); 1-acylglycerophosphocholine O-acyltransferase activity (7); 2-acylglycerophosphocholine O-acyltransferase activity (2); 1-alkylglycerophosphocholine O-acyltransferase activity (1); long-chain-alcohol O-fatty-acyltransferase activity (1); glycine N-benzoyltransferase activity (2); glycine N-choloyltransferase activity (1); retinol O-fatty-acyltransferase activity (3); sphingosine N-acyltransferase activity (7); tRNA N(6)-L-threonylcarbamoyladenine synthase activity (2); protein propionyltransferase activity (2); lysophospholipid acyltransferase activity (19); peptide N-succinyltransferase activity (1); peptide 2-hydroxyisobutyryltransferase activity (1); peptide glutaryltransferase activity (1); 1-acylglycerophosphoethanolamine O-acyltransferase activity (3); 1-acylglycerophosphoserine O-acyltransferase activity (4); omega-hydroxyceramide transacylase activity (1); NAD-dependent protein lipoamidase activity (1); NAD-dependent protein biotinidase activity (1); peptide serotonyltransferase activity (1); peptide dopaminyltransferase activity (1); peptide histaminyltransferase activity (1); peptide lactyltransferase (CoA-dependent) activity (3); dihydrolipoyllysine-residue glutaryltransferase activity (1); peptide crotonyltransferase activity (2); peptide butyryltransferase activity (2); protein N-acyltransferase activity (45); NAD-dependent protein demyristoylase activity (2); NAD-dependent protein depalmitoylase activity (2); NAD-dependent protein lysine deacylase activity (7); NAD-dependent protein decrotonylase activity (1); bis(monoacylglycero)phosphate synthase activity (1); palmitoleoyltransferase activity (1)
